Organism: Mus musculus
Source: CellMarker 2.0
Tissue: Placenta
Condition: normal

Marker genes (1):
- Ackr2 (atypical chemokine receptor 2): experiment (PMID 31435013)

Cell type: Trophectoderm cell, Placenta
Cell Ontology: CL:0002217
Papers: Reconstituting the transcriptome and DNA methylome landscapes of human implantation. Nature 2019 (PMID 31435013)
